abnormal incomplete closing of the blastopore
Xenopus tropicalis, Xenbase phenotype annotations

Abnormally incompletely closed blastopore.

Identifier: XPO:0103450
Synonyms: abnormally incompletely closed blastopore

Genes whose perturbation gives this phenotype (1):
- rapgef5 (Rap guanine nucleotide exchange factor 5): mRNA injection PMID:32986719
